Phenotype: increased cellular methionine level
Species: Schizosaccharomyces pombe
Database: PomBase single-locus phenotype annotations
Description: A cell phenotype observed in the vegetative growth phase of the life cycle in which the amount of L-methionine measured in the cell is higher than normal.
Identifier: FYPO:0006697
Synonyms: increased cellular L-methionine level; increased cellular methionine level during vegetative growth; increased level of methionine in cell; induced cellular methionine level
Parent terms: is a increased level of substance in cell during vegetative growth

Genes whose perturbation gives this phenotype (1):
- sam1 (S-adenosylmethionine synthetase): sam1-1 (amino_acid_mutation, Not assayed or wild type, Substance quantification) PMID:30240645; sam1-3 (amino_acid_mutation, Not assayed or wild type, Substance quantification) PMID:30240645
